Relations of Homo sapiens SSX2IP in MSigDB transcription factor motif sets, through Pathway Commons

SSX2IP has its expression controlled by CEBPA; GATA1; GTF3A; MYOD1; REPIN1; RORA; SP1; TCF3; UBP1; ZEB1.